SOX1 (SRY-box transcription factor 1)
Homo sapiens, ChEA3 tissue library, liver

Content: genes co-expressed with the factor in samples of this tissue

Co-expressed genes (300):
SLC46A2 PAEP RP11-669M2.2 C9orf57 AK8 RDH10 NOTCH4 TMEM163 SOX18 PLVAP RP1-60G11.1 DLL4 PAK3 FAM90A4P PLRG1 RP11-70K10.2 GABRD MAGEA5P PRSS38 MAGEA4 ARHGEF15 CT45A6 NOC2LP2 MTMR9LP FLT4
FKBP4P6 CT47A1 TMEM273 CRP FMR1NB NTS SUB1P3 MAGEA11 OR4Q1P MAGEA2B GCNT1P4 DIPK2B RP11-597K23.1 CT45A3 THAP12P3 SSX3 MED9 SLC15A5 ADCY4 RP11-63P12.2 CT45A5 CT45A1 RP11-339A11.1 GSPT2 DLL1
RAPGEF3 FAM170B MAGEA9B CD200 AC008268.2 RP11-559N14.6 OLFML2B MAGEA12 HMGN2P16 MAGEA8 CSAG2 MAGEA10 ATP5MC2P4 RP11-134G8.2 TTYH2 LHCGR MAGEA6 CT45A10 RP1-249H1.3 AKR1C3 VGF AC255361.1 LHFPL6 PCID2 PYY
ATP5F1AP1 MAGEA3 HSD17B2 CRH PLA2G2A UBE2SP1 PCDH12 CNTN1 EGFL7 CSAG1 RARRES2P9 LINC03041 PAGE2 RP11-640N20.9 ULK4 IFITM8P PAGE2B TESC CASTOR3P SSX1 RHOXF2B MAGEA1 ARAP3 OR7E19P HSPD1P18
TRIM60 CTD-2108O9.4 RP11-463H24.1 TIE1 LZTS1 BCL6B SLC16A14 RHOXF2 CSAG4 RPL7AP12 PLXDC1 SLC10A6 BTF3P5 CTAG1A LVRN IL34 THY1 MYH4 GDA MAGEA2 NOC2LP1 RP11-118D22.3 RP11-857B24.3 LDHAP3 AC007163.1
EFNA1 RASL12 HMGN2P10 EXOC3L2 CD34 SH2D3C TMEM255B PRAMEF34P RP11-465N4.2 RP11-136I14.3 DOCK6 BTNL9 USHBP1 AC243945.1 RP11-364M6.1 HMGB3 KCNF1 FKBP4P7 CSAG3 SDS TRMT112P2 TAAR4P RP11-366M4.17 RP11-99E15.3 OR5B1P
GALNT16 HMGN2P11 SLCO1C1 RPSAP32 RASD1 KRT20 C5orf58 GTSF1 ZNF80 FTLP2 SPESP1 TM4SF19 GLTPD2 CGRRF1 LAMP1 GJA4 FKBP11 NPDC1 RPS3AP9 KANK3 FTLP5 ALG1L1P NOVA2 RP11-252I13.1 NDUFS5P2
HPGD RP11-232L2.1 FOXS1 NEURL1B RP11-402G3.4 RPL23AP75 CRPP1 PTP4A3 PRAMEF7 STUM EXOC3L1 FOXB2 SKOR2 POU3F2 FTLP3 RAMP2 RPS26P6 POU3F3 ZFHX3 RPS26P35 MAGEA9 GAGE12E SSU72P6 VASH1 SPRY1
ARMS2 RPS6KA2 CYGB CYYR1 FABP12 HNRNPA1P65 FEZF2 MTCO2P5 HNRNPCL1 FEV SEMA5B PSMA6P4 TUFMP1 PLPP1 BRDT AC133141.1 EXD3 SNRPEP2 CTAG1B RP11-64K7.1 C1QTNF5 CXCL16 RPL23AP84 AC007390.4 SP8
AF111168.1 SLC5A4 IGLVI-68 GNB5 NFU1P1 FOXN3P1 RASIP1 NKX1-1 AL590235.1 RP11-959F10.5 RPL23AP21 MESP1 AC010412.1 AC022405.1 PSMC6 SLC16A9 IL15 FBXO25 NHP2P2 CHRDL2 OSBPL9 RFPL4B GAGE10 RHOXF1 TM4SF5
RP11-382J24.2 HMGN2 AS3MT L2HGDH RP11-5A11.1 FXYD6 LDHAP5 ACNATP TAS2R41 ZIC5 VCPKMT CD3D MTCYBP18 RP11-424I3.1 MTCO2P16 SSX4 SSX4B SMARCE1P3 HSPE1P3 ACTBP8 HMGN2P4 CST13P CT47A6 CTD-2311B13.10 CTD-2206G10.2
EPB41L1 UBTFL5 AC012314.1 AC012314.2 AC012314.3 AC012314.4 AC012314.5 AC012314.6 CA7 DSCR8 ZFP57 BTF3P2 DUSP23 RP11-405A12.1 GAGE12H EMCN CLEC14A ADRA2A KRT18P5 FAM13C SOCS2P2 FTL RBM46 PRAMEF8 EIF4A1P2
